Organism: Homo sapiens
Source: ChEA3 tissue library, endocrine glands
Content: genes co-expressed with the factor in samples of this tissue

Co-expressed genes (300):
RP11-380G5.3, OR1K1, RP11-417J1.3, BTF3L4P4, OR7E104P, RP11-169K17.2, RPS20P5, AC133141.1, TEDDM2P, KRTAP10-6, OR5F1, RP4-603I14.3, CTD-3107M8.1, RP11-83M16.1, RP11-777B9.4, RP11-486O13.3, CBX1P3, MTND1P27, MTND4P5, CIR1P1, CCR12P, PRSS59P, RP11-368J22.2, PPIAP27, RP4-654H19.2,
RP11-126O22.9, RP11-748L13.2, U66059.29, POTEB, RP1-56K13.6, FABP5P1, PSMD8P1, IPPKP1, RPL37P1, RP11-748L13.7, RP11-813P10.2, RP11-550C4.4, DRD5, RAD23BP1, PRR25, PTGER4P2, RPL17P26, RP11-453D16.2, RP11-404P21.8, RPS18P6, RP11-401N16.2, RPL35AP32, AC004980.8, SPCS2P1, CBX1P1,
EIF4BP8, SP3P, MIX23P1, RP11-8P13.1, SAGE4P, CTD-2528L19.3, LLNLR-271C9.1, CH17-8C20.5, RP4-725G10.3, OR52N4, GABRB1, SPDYE19P, RP11-432F4.2, RP11-49G2.4, TMEM270, SNRPGP10, CFL1P6, DQX1, RP11-167N24.3, TWIST2, RP11-172F4.2, RPSAP66, CALHM5, AC108448.2, GS1-21A4.2,
NIFKP3, MTND4P4, RNASE13, HNRNPA1P65, RPL17P25, PMCHL1, TXNDC2, AC080125.1, RHBDF1P1, ADH5P4, RP11-752P2.2, RP11-365H23.1, SMIM12, CTD-2515H24.1, RP1-140K8.2, RPL12P15, SYCE2, AC004129.9, OSTCP1, RPL37AP1, PPIAP23, NTSR1, AGGF1P8, BOLA3P3, CYP2AB1P,
RPS27AP2, EYS, TSGA10IP, RPGR, OR7A17, ZNF92, ARX, RP11-305L7.5, CTB-31N19.4, RPL36AP29, BOLA2P2, RPL7AP3, RP11-629F19.1, RP11-298C3.2, RPS3AP43, NXNL1, GPR63, MYL12BP1, RPL5P14, RP4-781L3.1, NUP210L, ALMS1P1, MUCL1, ADAM8, TTLL2,
VWA3B, RPS11P6, CTC-329H14.1, HNRNPA3P7, RP11-318A15.7, RP11-21G15.1, PFN4, AC109829.2, NFE2L3P1, RPL35P4, EXO5, MATN4, MEX3A, EID2B, HNRNPA1P56, TSSK6, SAMM50, AF121897.4, HENMT1, GXYLT1P5, PI3, WASHC2FP, RP11-342F17.2, PABIR1, PGM2,
RPL35P2, RP11-20I20.1, RP11-407P18.1, RPS3AP14, FOXH1, RP11-510M2.7, AC008810.1, AL135745.1, AC138517.6, RP11-221H10.2, RP11-520H14.1, NPM1P31, LAMTOR3P2, RDH14, SPDYE9, RP11-8J23.1, RP11-165H4.2, RPL37AP8, CNGA4, DNAJC19P1, RP11-390F4.2, RP11-379B18.1, AC073551.1, RTN4IP1, RP11-24M17.3,
GATA4, OTOG, CPHL1P, RP11-364M6.1, RP11-70F11.2, PFN1P11, CTD-2207O23.10, RP11-398J16.1, WASHC2EP, RPL6P8, RAET1E, BLK, RPL21P42, MLC1, CTD-3105H18.14, LRRC71, CDC7, NXPE4, SYT3, JPH4, DYNLT4, RPL37P15, AC009302.2, TLCD5, ANXA8,
RP11-203I2.2, PRDM14, MYO16, RP11-603J24.7, RP11-728C8.1, GDPD2, GNPDA2, ASB10, AC010412.1, AC022405.1, MAP1A, CCDC82, KRT18P60, FAM169BP, VDAC1P4, SOX8, RPL5P32, MND1, RP11-83M16.3, TRIM27, CARM1LP, IL17RB, CELA2A, USP45, CTD-2325A15.3,
CTD-3214H19.12, OR8S1, RP11-438L7.3, YWHAZP3, CFL1P4, RP11-849F2.10, SNAPC5, RP11-360D2.2, GAPDHP24, UBE2V1P2, DCP1B, SNAI2, VWDE, RP11-809N15.3, UBE2J2, SAC3D1, RNF25, TTC41P, RPL9P18, GLYATL2, RP11-126D17.1, RPL36AP13, RP11-262D11.2, RNF223, CFL1P5,
CCDC27, RPS26P35, RP11-2C24.9, ACP3, DNM1P46, SETMAR, RP11-762H8.2, CA1, PCDHGA1, LINC01347, TARM1, TMEM191C, CD79A, RP11-362F19.2, CTC-444N24.9, FAM241B, SEMA5A, SLC35E1P1, PDSS1, RSBN1, RP11-158C21.2, HTR7P1, REXO1L6P, CTD-2302E22.1, CTD-2583A14.11,
RP11-20O24.4, RPL35AP33, SRD5A2, ZNF581, RPSAP46, ACTG2, AC092106.1, LRRC49, RCVRN, VWC2L, RP11-561B11.1, RP11-219G10.1, MEIS2, TNPO3, CLDN10, RP11-400K9.1, AC107982.4, RPS19P1, RP1-140J1.4, RP11-111H13.1, KATNAL1, DNAJA1P3, ZNF548, LCN15, PYY

Transcription factor: ZNF426 (zinc finger protein 426)
